microRNA set: STX4
Species: Homo sapiens
Database: miEAA, NPInter mature

microRNAs (7):
hsa-miR-22-3p, hsa-miR-346, hsa-miR-371a-3p, hsa-miR-495-3p, hsa-miR-5688, hsa-miR-874-3p, hsa-miR-892c-3p
